Organism: Homo sapiens
Source: DisGeNET, all sources
Class: Disease or Syndrome

Score below 0.1, mostly text-mined (6):
PLA2G7, ALB, CHI3L1, ICAM1, PTAFR, LINC01672

Disease: Blind Loop Syndrome
UMLS: C0005750
